Disease: corticosterone methyloxidase deficiency 1
Species: Homo sapiens
Database: Alliance of Genome Resources disease annotations
Description: An adrenal gland disease that is characterized by excessive amounts of sodium released in the urine, along with insufficient release of potassium in the urine, usually beginning in the first few weeks of life.
Identifier: DOID:0080626
Synonyms: 18-alpha hydroxylase deficiency; 18-hydroxylase deficiency; 18-oxidase deficiency; Aldosterone deficiency 1; Aldosterone deficiency due to defect in 18-hydroxylase; ALDOSTERONE DEFICIENCY DUE TO DEFECT IN STEROID 18-HYDROXYLASE
Parent terms: is a autosomal recessive disease; is a Hypoaldosteronism
Evidence codes: IAGP association of genotype and phenotype

Associated genes (1):
- CYP11B2 (cytochrome P450 family 11 subfamily B member 2): implicated, IAGP
